Organism: Gallus gallus
Source: miRDB v6.0
Method: targets predicted by MirTarget, scored from 50 to 100; a score above 80 is most likely real

Predicted targets, score 80 to 90 (75):
ADAMTS5, ADPGK, ADRA1A, ADSS1, ANTXR1, ARSJ, BST1, CELF4, CFAP221, CHRDL1, CMC4, CNKSR2, CNP, CYP24A1, DAB2IP, DEGS1, DENND4A, EPC1, ERGIC2, GGCT, GHRHR, GLP2R, GNPDA2, GPR135, GPR137B,
GPR19, GRIK3, HEY2, HHEX, HIST1H2B5L, IDS, IFNGR2, IRS2, JARID2, KCNA6, KRT80, LOC421965, LZTS1, MMRN1, MOB3B, MTX3, NEK9, NFATC2, PCNX2, PDE10A, PDK3, PLAGL2, PLEKHD1, PTGS1, PUS1,
RUNX1T1, S1PR3, SCAMP1, SDR42E1, SKI, SLC24A3, SLC38A2, SLC38A9, SLITRK6, SMARCE1, SNF8, SP4, SSR1, SUCLG1, TGFBR2L, TM9SF3, TMCC3, TSHZ2, TTC39A, UBLCP1, UHRF2, VCAM1, XKR6, ZCCHC2, ZFHX4

Predicted targets, score 90 to 100 (27):
- SLC9A8 (solute carrier family 9 member A8)
- CKS2 (CDC28 protein kinase regulatory subunit 2)
- CATSPER4 (cation channel sperm associated 4)
- IQSEC1 (IQ motif and Sec7 domain 1)
- GSPT2 (G1 to S phase transition 2)
- UNC5D (unc-5 netrin receptor D)
- JAG1 (jagged canonical Notch ligand 1)
- GUCY1A2 (guanylate cyclase 1 soluble subunit alpha 2)
- CCDC173 (coiled-coil domain containing 173)
- HOMER1 (homer scaffolding protein 1)
- FAN1 (FANCD2/FANCI-associated nuclease 1)
- CAPN3 (calpain 3)
- MMP27 (matrix metallopeptidase 1)
- DAO (D-amino acid oxidase)
- LYPD6 (LY6/PLAUR domain containing 6)
- ADCY1 (adenylate cyclase 1)
- SYT9 (synaptotagmin IX)
- BAIAP2L1 (BAI1 associated protein 2 like 1)
- LSAMP (limbic system-associated membrane protein)
- BCO2 (beta-carotene oxygenase 2)
- XYLT1 (xylosyltransferase 1)
- RAD51B (RAD51 paralog B)
- KLF12 (Kruppel-like factor 12)
- RASD2 (RASD family member 2)
- MYO3B (myosin IIIB)
- HECW2 (HECT, C2 and WW domain containing E3 ubiquitin protein ligase 2)
- LOC426615 (mesoderm induction early response protein 3-like)

Transcript models since retired from RefSeq, score 80 or more (65):
- XM_004939175
- XM_004939910
- XM_004939911
- XM_004940143
- XM_004947259
- XM_004947994
- XM_004949588
- XM_015272648
- XM_015274672
- XM_015275707
- XM_015276601
- XM_015277314
- XM_015277315
- XM_015277316
- XM_015277572
- XM_015277946
- XM_015280718
- XM_015281573
- XM_015282881
- XM_015282882
- XM_015282883
- XM_015282884
- XM_015282885
- XM_015282886
- XM_015282887
- XM_015282888
- XM_015282889
- XM_015282890
- XM_015282891
- XM_015282892
- XM_015284052
- XM_015284057
- XM_015287075
- XM_015287076
- XM_015287588
- XM_015287696
- XM_015289489
- XM_015289677
- XM_015289678
- XM_015289679
- XM_015289870
- XM_015289871
- XM_015290845
- XM_015290847
- XM_015290848
- XM_015290852
- XM_015290853
- XM_015291385
- XM_015291402
- XM_015291732
- XM_015292248
- XM_015293332
- XM_015293581
- XM_015296458
- XM_015297488
- XM_015297491
- XM_015299656
- XM_015300937
- XM_414167
- XM_415322
- XM_417326
- XM_417506
- XM_418290
- XM_421181
- XM_422361

microRNA: gga-miR-1558
